Curated Gene Ontology annotations of one organism
Evidence codes: IPI physical interaction; ISS sequence or structural similarity

negative stranded viral RNA replication (biological process, GO:0039689)
- L (RNA-directed RNA polymerase L): involved in, ISS

symbiont-mediated suppression of host transcription initiation from RNA polymerase II promoter (biological process, GO:0039602)
- M (Matrix protein): involved in, ISS

GTPase activity (molecular function, GO:0003924)
- L: enables, ISS

protein binding (molecular function, GO:0005515)
- M: enables, IPI with UniProtKB:Q96J02 PMID:37100772

host cell cytoplasm (cellular component, GO:0030430)
- N (Nucleoprotein): located in, ISS
- M: located in, ISS
- L: located in, ISS
- P (Phosphoprotein): located in, ISS

host cell endomembrane system (cellular component, GO:0033645)
- M: located in, ISS

host cell membrane (cellular component, GO:0033644)
- G (Glycoprotein): located in, ISS

host cell nuclear membrane (cellular component, GO:0044200)
- M: located in, ISS

host cell nucleus (cellular component, GO:0042025)
- M: located in, ISS

virion membrane (cellular component, GO:0055036)
- G: located in, ISS

Organism: Vesicular stomatitis Indiana virus (strain 94GUB Central America)
